BATF (basic leucine zipper ATF-like transcription factor)
Homo sapiens, ChEA3 tissue library, skin

Content: genes co-expressed with the factor in samples of this tissue

Co-expressed genes (300):
CORO1A, ARHGAP45, NCKAP1L, DOCK2, CD80, SASH3, PTPRCAP, UBASH3A, P2RY10, IKZF1, PPP1R16B, GPRIN3, ITGB2, PTPRC, CD48, FERMT3, TBC1D10C, CD3D, SNX20, DOCK8, LCP1, ITK, CD53, TNFSF8, SELL,
CD2, ARHGAP30, BIRC3, CD3E, GVINP1, FYB1, CYBB, TFEC, MYO1G, JAKMIP1, ITGAL, CD5, BIN2, AKNA, IL2RG, SPOCK2, CD84, AC013264.1, PIK3R5, LAPTM5, IL21R, FGD3, TNFRSF4, PIK3CG, CYTIP,
ARHGAP4, RASAL3, PARVG, ZNF831, FMNL1, PTPN7, ABCD2, PLCB2, CYTH4, GPR174, ARHGAP25, TRBC1, HCLS1, TRAJ33, CCR7, ANTXRLP1, CD74, TRAC, TRAF3IP3, BTLA, TRAJ37, SKAP1, TRAJ13, CD52, TRBJ1-5,
TRAJ20, IL10RA, C11orf21, RNF213, TRAT1, S1PR4, RASSF2, LAIR2, TRAJ28, TRAJ17, ITGAM, TMC8, FGR, PSTPIP1, IL2RB, TRAJ14, TRAJ19, ALOX5, CD28, NLRC5, PTPN6, SLA, TRAJ34, ATP2A3, HLA-DMB,
CD4, TIFAB, TRBJ1-4, SLAMF1, TOMM20P2, TMC6, TRBJ1-6, ADAMDEC1, HLA-DPB1, SLCO2B1, ARHGAP9, PRKCH, TRAJ31, TRAJ10, TRAJ3, EVL, E2F3P1, CTSS, TRAJ27, HLA-DPA1, AOAH, IL16, CXCL9, TRAJ12, WDFY4,
ITGAX, RP11-686D22.10, NLRC3, PLEK, ARHGDIB, CXCR3, ANKRD44, TAGAP, TRAJ7, WIPF1, FAM78A, ENTPD1, TRAJ25, TRAJ4, LILRB4, PEBP1P3, TRAJ32, HLA-DRA, TRAJ26, NAPSB, TRAJ36, HK3, TRAJ6, TCF7, HCK,
TRAJ21, ICOS, ADCY7, RESF1, WAS, ITGB7, DENND2D, CCR8, GIMAP5, TRAJ9, TRAJ29, TRAV12-1, NRROS, TRBV7-9, RAPGEF1, RP11-1094M14.8, TRAJ2, ACAP1, SIRPG, HLA-E, NCF1B, UNC13D, RCSD1, TRAJ16, MYO1F,
TRAJ5, PTGER4, TRAJ8, RASSF5, CD244, LCP2, TRGV4, TRAJ18, STAT5A, IRF8, CIITA, CEACAM21, CLEC2D, TRAJ22, IL4I1, PIK3CD, MPEG1, TESPA1, ITPR1, SPI1, CD86, JAK3, JAML, TLR8, TNFRSF1B,
SELPLG, SLAMF8, TRAJ1, RASSF4, UBD, IL6R, CD177, TRGV2, LTB, C4orf50, NKG7, TTC24, CXorf65, SYK, P2RY8, SFMBT2, C1QB, CMKLR1, CSF1R, CTLA4, ADA2, FLT3, SIGLEC1, HLA-DOA, TRAJ38,
TSPOAP1, SYNE3, TLR1, CCDC88C, OR2I1, FNBP1, CCR5, MBP, BTK, FUT7, LDLRAD4, IL17REL, FAM107B, GPR55, LIMD2, SIT1, GMIP, FPR3, FMNL3, TRAF1, NCF1C, TRGV1, TRPM2, GZMM, TBX21,
ARHGEF6, TRAJ44, APOL6, ATM, CCDC88B, CYTH1, TRAJ45, CCL19, PIK3AP1, CTHRC1P1, IRF4, GIMAP6, MGAT4A, C1QC, FCRL3, PRKCB, THEMIS2, CD69, STK10, CXCL13, TRBJ1-2, RIMBP3, MTCO2P33, TRAJ39, MRC1,
TRBJ1-3, SPN, CARMIL2, SEMA4D, TRAJ40, RPS6KA3, ZNF354B, MYO7A, NCF4, TRAJ24, ADAM28, HLA-F, APOBR, CD163, PSD4, DNM1P47, TAP1, HLA-DRB1, SAMHD1, MS4A1, TNFSF11, WDR74, LCK, HTT, LY75
